positive regulation of protein lipidation
Homo sapiens, Gene Ontology annotations

Any process that activates or increases the frequency, rate or extent of protein lipidation.

Identifier: GO:1903061
Synonyms: positive regulation of lipid:protein modification; positive regulation of protein amino acid lipidation; up regulation of lipid:protein modification; up regulation of protein amino acid lipidation; up regulation of protein lipidation; up-regulation of lipid:protein modification
Parent terms: is a positive regulation of protein modification process; is a positive regulation of lipoprotein metabolic process; is a regulation of protein lipidation
Regulates: positively regulates protein lipidation
Aspect: biological process
Evidence codes: IMP mutant phenotype; NAS non-traceable author statement

Genes annotated directly (4):
- RAB3GAP1 (RAB3 GTPase activating protein catalytic subunit 1): involved in, IMP PMID:25495476; NAS PMID:39779760
- SVIP (small VCP interacting protein): involved in, IMP PMID:21909394
- RAB3GAP2 (RAB3 GTPase activating non-catalytic protein subunit 2): involved in, NAS PMID:39779760
- PIK3C3 (phosphatidylinositol 3-kinase catalytic subunit type 3): acts upstream of or within, IMP (has input MAP1LC3A) PMID:25327288

Complexes and other annotated entities (1):
- RAB3 GTPase-activating complex: involved in, NAS PMID:39779760
